intestinal bulb
Danio rerio, Alliance of Genome Resources curated wild-type expression

The bulbous anteriormost portion of the intestine has the most digestive enzymes and the greatest epithelial surface area.

Identifier: ZFA:0001076
Synonyms:  pseudogaster ; anterior intestine
Parent terms: is a anatomical entity; is a multi-tissue structure; part of intestine
Child terms with annotated genes: intestinal bulb epithelium (9)
Aspect: zebrafish anatomy

Genes expressed here (336):
- abcb4: (Larval:Day 5, RNA in situ) PMID:23773777
- abhd3: (Larval:Day 5, RNA in situ)
- acad11: (Pharyngula:High-pec, RNA in situ); (Larval:Day 5, RNA in situ); 1 more
- acox1: (Larval:Day 4, RNA in situ) PMID:17090698; (Larval:Day 5, RNA in situ) PMID:17090698; 1 more
- ada: (Larval:Day 5, RNA in situ)
- ada2b (adenosine deaminase 2b): (Larval:Protruding-mouth, RNA in situ) PMID:24552284
- adh5l: (Larval:Day 5, RNA in situ)
- afp4: (Adult, RT-PCR) PMID:25013380
- ahctf1: (Larval:Day 5, RNA in situ) PMID:18974873; (Larval:Day 4, RNA in situ) PMID:19073184; 1 more
- aldh3a2b: (Larval:Day 5, RNA in situ)
- aldh8a1 (aldehyde dehydrogenase 8 family, member A1): (Larval:Days 7-13, RNA in situ) PMID:18262854
- aldh9a1a.1: (Larval:Day 5, RNA in situ)
- aldob (aldolase, fructose-bisphosphate B): (Pharyngula:High-pec, RNA in situ); (Larval:Day 5, RNA in situ); 1 more
- alpi.2: (Larval:Day 5, RNA in situ)
- amt: (Pharyngula:High-pec, RNA in situ); (Hatching:Long-pec, RNA in situ); 1 more
- apoa4b.1: (Larval:Day 5, RNA in situ)
- aqp10a: (Adult, RT-PCR) PMID:20149227
- aqp10b (aquaporin 10b): (Adult, RT-PCR) PMID:20149227
- aqp11: (Adult, RT-PCR) PMID:20149227
- aqp12: (Adult, RT-PCR) PMID:20149227
- aqp1a.1: (Adult, RT-PCR) PMID:20149227
- aqp3a: (Adult, RT-PCR) PMID:20149227
- aqp7: (Larval:Day 5, RNA in situ); (Adult, RT-PCR) PMID:20149227
- aqp8a.1: (Adult, RT-PCR) PMID:20149227; (Larval:Day 5, RNA in situ)
- aqp8a.2: (Adult, RT-PCR) PMID:20149227
- arf6a: (Larval:Protruding-mouth, RNA in situ) PMID:26379158
- arf6b: (Larval:Protruding-mouth, RNA in situ) PMID:26379158
- arfip2b: (Larval:Day 5, RNA in situ)
- arpin: (Larval:Day 5, RNA in situ)
- atp5f1d: (Larval:Day 5, RNA in situ)
- atp5pd: (Larval:Day 5, RNA in situ)
- atp6ap1b: (Larval:Day 5, RNA in situ)
- bace2: (Larval:Day 4, RNA in situ) PMID:34136475; (Larval:Protruding-mouth, RNA in situ) PMID:34136475
- bco1 (beta-carotene oxygenase 1): (Larval:Day 5, RNA in situ)
- bmp2a: (Adult, RT-PCR) PMID:26341094
- bmp2b (bone morphogenetic protein 2b): (Adult, RT-PCR) PMID:26341094
- bmp5: (Hatching:Long-pec, immunohistochemistry) PMID:39297504
- bmp7b: (Larval:Day 4, RNA in situ) PMID:18602348
- bpnt1: (Larval:Day 5, RNA in situ)
- calca: (Larval:Days 7-13, immunohistochemistry) PMID:18393294
- casp10 (caspase 10, apoptosis-related cysteine peptidase): (Larval:Day 4, RNA in situ) PMID:29791492; (Larval:Protruding-mouth, RNA in situ) PMID:29791492
- casp17: (Larval:Day 4, RNA in situ) PMID:29791492
- casp2: (Larval:Day 4, RNA in situ) PMID:29791492; (Larval:Protruding-mouth, RNA in situ) PMID:29791492
- casp20: (Larval:Day 4, RNA in situ) PMID:29791492; (Hatching:Long-pec, RNA in situ) PMID:29791492; 1 more
- casp21: (Larval:Day 4, RNA in situ) PMID:29791492
- casp3a: (Larval:Day 4, RNA in situ) PMID:29791492
- casp3b: (Larval:Protruding-mouth, RNA in situ) PMID:29791492; (Hatching:Long-pec, RNA in situ) PMID:29791492; 1 more
- casp6a: (Larval:Day 4, RNA in situ) PMID:29791492; (Larval:Protruding-mouth, RNA in situ) PMID:29791492
- casp7: (Larval:Day 4, RNA in situ) PMID:29791492
- casp8: (Larval:Day 4, RNA in situ) PMID:29791492; (Larval:Protruding-mouth, RT-PCR) PMID:29791492; 2 more
- casp9: (Larval:Day 4, RNA in situ) PMID:29791492
- caspa: (Larval:Protruding-mouth, RNA in situ) PMID:29791492; (Larval:Day 4, RNA in situ) PMID:29791492
- cat: (Hatching:Long-pec, RNA in situ); (Pharyngula:High-pec, RNA in situ)
- cbr1l: (Larval:Day 5, RNA in situ)
- ccnd1: (Adult, RT-PCR) PMID:29337987
- ccne1: (Adult, RT-PCR) PMID:29337987
- cd36: (Larval:Day 5, RNA in situ)
- cdkn2 (cyclin dependent kinase inhibitor 2): (Adult, RT-PCR) PMID:29337987
- cdo1 (cysteine dioxygenase, type I): (Larval:Day 5, RNA in situ)
- cdx1a: (Hatching:Long-pec, RNA in situ) PMID:16457800
- cdx1b: (Larval:Day 5, RNA in situ) PMID:18804112; (Hatching:Long-pec, RNA in situ) PMID:26022495; 5 more
- cers1 (ceramide synthase 1): (Larval:Day 5, RNA in situ) PMID:23203913
- cers2a (ceramide synthase 2a): (Larval:Day 5, RNA in situ) PMID:23203913
- cers2b (ceramide synthase 2b): (Larval:Day 5, RNA in situ) PMID:23203913
- cers3a: (Larval:Day 5, RNA in situ) PMID:23203913
- cers3b (ceramide synthase 3b): (Larval:Day 5, RNA in situ) PMID:23203913
- cers4a: (Larval:Day 5, RNA in situ) PMID:23203913
- cers4b: (Larval:Day 5, RNA in situ) PMID:23203913
- cers5: (Larval:Day 5, RNA in situ) PMID:23203913
- cers6 (ceramide synthase 6): (Larval:Day 5, RNA in situ) PMID:23203913
- ces2b: (Larval:Day 5, RNA in situ)
- chchd10 (coiled-coil-helix-coiled-coil-helix domain containing 10): (Larval:Day 5, RNA in situ)
- chia.1: (Larval:Day 5, RNA in situ) PMID:41709118; (Larval:Day 5, RNA in situ)
- chia.3: (Larval:Day 5, RNA in situ)
- chpt1: (Hatching:Long-pec, RNA in situ); (Pharyngula:High-pec, RNA in situ); 1 more
- ckba: (Larval:Day 5, RNA in situ)
- ckmt1 (creatine kinase, mitochondrial 1): (Larval:Day 5, RNA in situ)
- cldn3d: (Pharyngula:High-pec, RNA in situ); (Hatching:Long-pec, RNA in situ)
- cluha: (Hatching:Long-pec, RNA in situ); (Pharyngula:High-pec, RNA in situ)
- cmah: (Larval:Day 5, RNA in situ)
- col4a5: (Larval:Day 5, RNA in situ)
- col4a6 (collagen, type IV, alpha 6): (Larval:Day 5, RNA in situ) PMID:41092388
- cox4i1 (cytochrome c oxidase subunit 4I1): (Pharyngula:High-pec, RNA in situ); (Hatching:Long-pec, RNA in situ)
- coxfa4b (cytochrome c oxidase associated subunit FA4 b): (Larval:Day 5, RNA in situ)
- creb3l3a: (Larval:Day 5, RNA in situ)
- crebbpa: (Larval:Day 5, RNA in situ)
- creld2: (Pharyngula:High-pec, RNA in situ); (Hatching:Long-pec, RNA in situ)
- ctsz: (Larval:Protruding-mouth, RNA in situ) PMID:42027136; (Larval:Day 5, RNA in situ)
- cyb5a: (Larval:Day 5, RNA in situ)
- cyp2n13: (Larval:Day 5, RNA in situ)
- cyp2p10: (Larval:Day 5, RNA in situ)
- cyp2p9: (Pharyngula:High-pec, RNA in situ); (Hatching:Long-pec, RNA in situ); 1 more
- cyp3c3: (Larval:Day 5, RNA in situ)
- cyp4v2a (cytochrome P450, family 4, subfamily V, member 2a): (Larval:Day 5, RNA in situ); (Hatching:Long-pec, RNA in situ); 1 more
- cyp8b1.1: (Hatching:Long-pec, RNA in situ); (Larval:Day 5, RNA in situ); 1 more
- dab2: (Larval:Day 5, RNA in situ)
- ddx21: (Hatching:Long-pec, RNA in situ); (Pharyngula:High-pec, RNA in situ)
- ddx46: (Larval:Day 4, RNA in situ) PMID:22442707
- desma: (Larval:Day 4, RNA in situ) PMID:33820917
- dhcr7: (Pharyngula:High-pec, RNA in situ); (Larval:Day 5, RNA in situ); 1 more
- dhrs13l1 (dehydrogenase/reductase (SDR family) member 13 like 1): (Larval:Day 5, RNA in situ)
- dhrs9: (Larval:Day 5, RNA in situ)
- dhx15: (Larval:Day 5, RNA in situ) PMID:31691804
- dpydb: (Larval:Day 5, RNA in situ)
- dscama: (Larval:Day 4, RNA in situ) PMID:34136475; (Larval:Protruding-mouth, RNA in situ) PMID:34136475
- dscamb (DS cell adhesion molecule b): (Larval:Day 4, RNA in situ) PMID:34136475; (Larval:Protruding-mouth, RNA in situ) PMID:34136475
- duox: (Larval:Day 4, RNA in situ) PMID:20709024
- echs1: (Larval:Day 5, RNA in situ)
- eif3ha: (Larval:Day 4, RNA in situ) PMID:20503360
- emc3: (Larval:Day 5, RNA in situ)
- enpep: (Larval:Day 5, RNA in situ)
- ep300a: (Larval:Day 5, RNA in situ)
- ep300b: (Larval:Day 5, RNA in situ)
- epas1a: (Larval:Day 5, RNA in situ) PMID:37452633
- eps8l3b: (Larval:Day 5, RNA in situ)
- esd: (Larval:Day 5, RNA in situ)
- esr2a: (Larval:Day 5, RNA in situ)
- etnppl: (Larval:Day 5, RNA in situ)
- faah: (Larval:Day 4, RNA in situ) PMID:29304078
- faah2a: (Larval:Day 5, RNA in situ); (Larval:Day 4, RNA in situ) PMID:29304078
- faah2b (fatty acid amide hydrolase 2b): (Larval:Day 4, RNA in situ) PMID:29304078
- fabp1b.1: (Hatching:Long-pec, RNA in situ) PMID:16857010; (Adult, RT-PCR) PMID:26658423; 1 more
- fabp1b.2: (Adult, RNA in situ) PMID:19953126; (Adult, RT-PCR) PMID:26658423
- fabp2: (Larval:Protruding-mouth, RNA in situ) PMID:18804112; (Adult, immunohistochemistry) PMID:26658423; 8 more
- fabp3: (Hatching:Long-pec, RNA in situ) PMID:17480210
- fat1a: (Hatching:Long-pec, RNA in situ) PMID:15749076
- fbl: (Hatching:Long-pec, RNA in situ); (Pharyngula:High-pec, RNA in situ)
- fbln2: (Hatching:Long-pec, RNA in situ); (Pharyngula:High-pec, RNA in situ)
- fgf10a: (Larval:Protruding-mouth, RNA in situ) PMID:25326376
- fgf21: (Adult, RT-PCR) PMID:32332781
- fgfr1a: (Adult, RT-PCR) PMID:32332781; (Larval:Protruding-mouth, RNA in situ) PMID:23484013
- fgfr2: (Larval:Protruding-mouth, RNA in situ) PMID:23484013; (Adult, RT-PCR) PMID:32332781
- fgfr3: (Adult, RT-PCR) PMID:32332781
- fgfr4 (fibroblast growth factor receptor 4): (Adult, RT-PCR) PMID:32332781
- fgfrl1a: (Hatching:Long-pec, RNA in situ) PMID:17011755; (Larval:Day 4, RNA in situ) PMID:17011755; 1 more
- fgfrl1b: (Adult, RT-PCR) PMID:32332781
- foxa3: (Hatching:Long-pec, RNA in situ) PMID:31371827; (Hatching:Long-pec, RNA in situ) PMID:25559265; 2 more
- foxp1b: (Larval:Day 5, RNA in situ) PMID:17876603
- foxp3a (forkhead box P3a): (Adult, RT-PCR) PMID:33309050
- gata5: (Hatching:Long-pec, RNA in situ) PMID:16079152
- gata6: (Hatching:Long-pec, RNA in situ) PMID:31231471; (Hatching:Long-pec, RNA in situ) PMID:16079152; 1 more
- gatd3: (Larval:Day 5, RNA in situ)
- gca: (Larval:Day 5, RNA in situ)
- gcga: (Larval:Day 4, RT-PCR) PMID:25852199; (Larval:Days 7-13, RT-PCR) PMID:25852199; 1 more
- gclc: (Hatching:Long-pec, RNA in situ); (Pharyngula:High-pec, RNA in situ)
- ghrl (ghrelin and obestatin prepropeptide): (Adult, RT-PCR) PMID:23954636
- ghsra: (Adult, RT-PCR) PMID:24928276
- ghsrb: (Adult, RT-PCR) PMID:24928276
- glsb: (Larval:Protruding-mouth, RNA in situ) PMID:25999794
- glud1a: (Larval:Protruding-mouth, RNA in situ) PMID:25999794
- glud1b: (Larval:Protruding-mouth, RNA in situ) PMID:25999794
- gnpda1: (Hatching:Long-pec, RNA in situ); (Pharyngula:High-pec, RNA in situ); 1 more
- got2b: (Larval:Day 5, RNA in situ)
- gper1: (Hatching:Long-pec, RNA in situ) PMID:23583372; (Larval:Protruding-mouth, RNA in situ) PMID:23583372
- gpia: (Larval:Day 5, RNA in situ)
- gpr35b: (Larval:Day 5, RNA in situ) PMID:32755573
- gpr39: (Hatching:Long-pec, RNA in situ); (Larval:Day 5, RNA in situ); 1 more
- gpx1b: (Larval:Day 5, RNA in situ)
- grna.1: (Larval:Day 5, RNA in situ)
- gsr (glutathione-disulfide reductase): (Larval:Day 5, RNA in situ)
- gsta.1: (Larval:Day 5, RNA in situ)
- gsto2 (glutathione S-transferase omega 2): (Larval:Day 5, RNA in situ)
- gstt1a: (Pharyngula:High-pec, RNA in situ); (Hatching:Long-pec, RNA in situ)
- haao: (Larval:Day 5, RNA in situ)
- hadhaa: (Hatching:Long-pec, RNA in situ); (Pharyngula:High-pec, RNA in situ)
- hagh: (Larval:Day 5, RNA in situ)
- hdac3: (Larval:Protruding-mouth, RNA in situ) PMID:18367159
- hdlbpa: (Pharyngula:High-pec, RNA in situ); (Hatching:Long-pec, RNA in situ)
- hey1: (Larval:Day 5, RNA in situ) PMID:37009823
- hlx1: (Hatching:Long-pec, RNA in situ); (Pharyngula:High-pec, RNA in situ)
- hnf4a: (Larval:Day 5, RNA in situ); (Hatching:Long-pec, RNA in situ); 1 more
- hsd11b1la: (Larval:Day 5, RNA in situ)
- hsd3b7 (hydroxy-delta-5-steroid dehydrogenase, 3 beta- and steroid delta-isomerase): (Pharyngula:High-pec, RNA in situ); (Larval:Day 5, RNA in situ); 1 more
- hspa4a: (Larval:Days 7-13, RNA in situ) PMID:21557452; (Larval:Protruding-mouth, RNA in situ) PMID:21557452; 1 more
- hspa4b: (Larval:Day 4, RNA in situ) PMID:21557452; (Larval:Days 7-13, RNA in situ) PMID:21557452; 1 more
- idh1: (Larval:Day 4, RNA in situ) PMID:24588364; (Larval:Day 5, RNA in situ)
- im:7138809: (Hatching:Long-pec, RNA in situ); (Pharyngula:High-pec, RNA in situ)
- im:7158134: (Larval:Day 5, RNA in situ)
- ins: (Larval:Day 4, RT-PCR) PMID:25852199; (Larval:Day 5, RT-PCR) PMID:25852199; 1 more
- iqgap2: (Larval:Day 5, RNA in situ) PMID:26286209
- itpk1a: (Pharyngula:High-pec, RNA in situ); (Hatching:Long-pec, RNA in situ); 1 more
- kiss1: (Adult, RT-PCR) PMID:18509165
- kiss1rb (KISS1 receptor b): (Adult, RT-PCR) PMID:18509165
- klf4: (Larval:Protruding-mouth, RNA in situ) PMID:21687630
- kyat1: (Larval:Day 5, RNA in situ)
- lef1: (Adult, RT-PCR) PMID:29337987
- lepr: (Larval:Day 5, RNA in situ) PMID:19941865
- lgr4: (Larval:Day 4, RNA in situ) PMID:21570488
- linc-ntf4/5: (Larval:Day 4, RNA in situ) PMID:29322524
- llph: (Pharyngula:High-pec, RNA in situ); (Hatching:Long-pec, RNA in situ)
- lrba: (Larval:Day 4, RNA in situ) PMID:29601828; (Larval:Protruding-mouth, RNA in situ) PMID:29601828
- lta4h: (Larval:Day 5, RNA in situ)
- ly97.3: (Hatching:Long-pec, RNA in situ) PMID:30149151; (Larval:Protruding-mouth, RNA in situ) PMID:30149151
- mapk7: (Larval:Protruding-mouth, RNA in situ) PMID:37256363; (Larval:Day 5, RNA in situ) PMID:37256363; 1 more
- meis1a: (Larval:Day 5, RNA in situ) PMID:37452633
- meltf: (Larval:Day 5, RNA in situ)
- met: (Hatching:Long-pec, RNA in situ) PMID:23935514; (Pharyngula:High-pec, RNA in situ) PMID:23935514
- mgat3a: (Larval:Day 5, RNA in situ)
- mgst3a: (Larval:Day 5, RNA in situ)
- mgst3b: (Larval:Day 5, RNA in situ)
- mlnr: (Adult, RT-PCR) PMID:28242309
- mmrn2a (multimerin 2a): (Hatching:Long-pec, RNA in situ) PMID:18095348
- mogat2 (monoacylglycerol O-acyltransferase 2): (Larval:Day 5, RNA in situ)
- mrpl4: (Larval:Day 5, RNA in situ) PMID:37009823
- mst1: (Hatching:Long-pec, RNA in situ); (Pharyngula:High-pec, RNA in situ)
- mthfd1b: (Pharyngula:High-pec, RNA in situ); (Hatching:Long-pec, RNA in situ)
- mttp: (Larval:Days 14-20, RNA in situ) PMID:15614773
- mybbp1a: (Hatching:Long-pec, RNA in situ); (Pharyngula:High-pec, RNA in situ)
- myca: (Adult, RT-PCR) PMID:29337987
- mycb: (Adult, RT-PCR) PMID:29337987
- myd88 (MYD88 innate immune signal transduction adaptor): (Larval:Day 4, RNA in situ) PMID:19218482
- myl9a: (Larval:Day 5, RNA in situ)
- myo1b: (Larval:Day 5, RNA in situ) PMID:39636728
- myo5b: (Larval:Day 5, RNA in situ) PMID:27497746
- naa80: (Adult, RT-PCR) PMID:39384430
- ncoa1: (Larval:Day 5, RNA in situ)
- ncoa4: (Larval:Day 5, RNA in situ)
- ncor1: (Larval:Day 5, RNA in situ) PMID:18193022
- ndrg1a (N-myc downstream regulated 1a): (Hatching:Long-pec, RNA in situ) PMID:34665878
- ndufa2: (Larval:Day 5, RNA in situ)
- ndufb11: (Pharyngula:High-pec, RNA in situ); (Hatching:Long-pec, RNA in situ)
- ndufb4 (NADH:ubiquinone oxidoreductase subunit B4): (Hatching:Long-pec, RNA in situ); (Pharyngula:High-pec, RNA in situ)
- neu3.3: (Larval:Day 5, RNA in situ)
- nid2a: (Hatching:Long-pec, RNA in situ); (Pharyngula:High-pec, RNA in situ)
- nipsnap3a: (Pharyngula:High-pec, RNA in situ); (Hatching:Long-pec, RNA in situ)
- nkx2.2a: (Larval:Day 6, RNA in situ) PMID:18804112
- notch1a: (Larval:Day 5, RNA in situ) PMID:37009823
- npnta: (Hatching:Long-pec, RNA in situ) PMID:21937601
- nr0b1: (Larval:Day 5, RNA in situ)
- nr1d1: (Larval:Day 5, RNA in situ) PMID:37452633
- nr1h4: (Larval:Day 5, RNA in situ)
- nr1i2: (Hatching:Long-pec, RNA in situ); (Pharyngula:High-pec, RNA in situ)
- nr2f2: (Larval:Day 5, RNA in situ) PMID:37452633
- nr2f6b: (Larval:Day 5, RNA in situ) PMID:37452633; (Larval:Day 5, RNA in situ)
- nr3c1: (Larval:Day 5, RNA in situ)
- nr5a5: (Larval:Day 5, RNA in situ)
- nt5e: (Larval:Day 5, RNA in situ)
- osgn1: (Larval:Day 5, RNA in situ)
- osr2: (Larval:Day 5, RNA in situ) PMID:37452633
- pck2: (Larval:Protruding-mouth, RNA in situ) PMID:25999794; (Larval:Day 5, RNA in situ); 2 more
- pdx1: (Larval:Day 5, RNA in situ) PMID:37452633; (Larval:Protruding-mouth, RNA in situ) PMID:30428031; 6 more
- pdzk1: (Larval:Day 5, RNA in situ)
- pgd: (Larval:Day 5, RNA in situ)
- pgm1: (Larval:Day 5, RNA in situ)
- pgrmc1: (Larval:Day 5, RNA in situ)
- phb2b: (Hatching:Long-pec, RNA in situ); (Pharyngula:High-pec, RNA in situ)
- phyh: (Larval:Day 5, RNA in situ)
- pitpnaa: (Larval:Day 5, RNA in situ)
- plagx: (Larval:Day 5, RNA in situ) PMID:37452633
- pnp4b: (Larval:Day 5, RNA in situ)
- pparda: (Larval:Day 5, RNA in situ)
- pparg: (Larval:Day 5, RNA in situ) PMID:37452633; (Larval:Day 5, RNA in situ)
- ppat: (Hatching:Long-pec, RNA in situ); (Pharyngula:High-pec, RNA in situ)
- prox1a (prospero homeobox 1a): (Larval:Day 4, immunohistochemistry) PMID:19631206
- ptch2: (Hatching:Long-pec, RNA in situ) PMID:26354419
- pwp2h: (Hatching:Long-pec, RNA in situ) PMID:21954116
- pyyb: (Larval:Day 4, RNA in situ) PMID:23352790
- rab7b: (Larval:Day 5, RNA in situ); (Pharyngula:High-pec, RNA in situ); 1 more
- raraa: (Larval:Day 5, RNA in situ) PMID:37452633
- rbp2a (retinol binding protein 2a, cellular): (Pharyngula:High-pec, RNA in situ); (Larval:Day 5, RNA in situ); 1 more
- rdh1: (Hatching:Long-pec, RNA in situ); (Larval:Day 5, RNA in situ); 1 more
- rgs2: (Larval:Day 5, RNA in situ)
- rmrp: (Larval:Day 4, RNA in situ) PMID:31237961; (Hatching:Long-pec, RNA in situ) PMID:31237961
- rnf128a: (Larval:Day 5, RNA in situ)
- rorca: (Larval:Day 4, RNA in situ) PMID:17374568; (Hatching:Long-pec, RNA in situ) PMID:17374568
- rorcb: (Larval:Day 5, RNA in situ)
- rrp12: (Pharyngula:High-pec, RNA in situ); (Hatching:Long-pec, RNA in situ)
- rxraa: (Larval:Day 5, RNA in situ) PMID:37452633
- s100a1: (Larval:Day 5, RNA in situ) PMID:18275604
- s100a10a: (Larval:Day 5, RNA in situ); (Hatching:Long-pec, RNA in situ); 1 more
- sb:cb1058 (sb:cb1058): (Hatching:Long-pec, RNA in situ); (Pharyngula:High-pec, RNA in situ)
- sb:eu1015 (sb:eu1015): (Larval:Day 5, RNA in situ)
- scp2a: (Larval:Day 5, RNA in situ)
- sec61a1a: (Larval:Day 5, RNA in situ)
- serpinb1 (serpin peptidase inhibitor, clade B (ovalbumin), member 1): (Larval:Day 5, RNA in situ)
- serpinb1l3: (Hatching:Long-pec, RNA in situ); (Pharyngula:High-pec, RNA in situ); 1 more
- sfrp5: (Pharyngula:High-pec, RNA in situ); (Hatching:Long-pec, RNA in situ)
- sgo1: (Larval:Protruding-mouth, RNA in situ) PMID:25282101
- sgpl1: (Larval:Day 5, RNA in situ)
- sh3bgrl2: (Larval:Day 4, RNA in situ) PMID:27233781
- sh3gl1a: (Larval:Day 5, RNA in situ)
- shha: (Pharyngula:High-pec, RNA in situ) PMID:12606280
- si:ch211-201h21.5: (Larval:Day 5, RNA in situ); (Hatching:Long-pec, RNA in situ); 1 more
- si:zfos-932h1.3: (Larval:Day 5, RNA in situ) PMID:37452633
- slc15a1b: (Larval:Day 5, RNA in situ); (Larval:Protruding-mouth, RNA in situ) PMID:18804112; 2 more
- slc16a6a: (Larval:Day 5, RNA in situ) PMID:22302940
- slc18b1: (Larval:Day 5, RNA in situ)
- slc25a16: (Larval:Day 5, RNA in situ)
- slc27a2b: (Pharyngula:High-pec, RNA in situ); (Hatching:Long-pec, RNA in situ); 1 more
- slc27a4: (Larval:Day 5, RNA in situ)
- slc2a1b: (Larval:Protruding-mouth, RNA in situ) PMID:19458281
- slc2a2: (Larval:Day 5, RT-PCR) PMID:19776250
- slc34a2b: (Larval:Day 5, RNA in situ); (Pharyngula:High-pec, RNA in situ); 1 more
- slc35b4: (Larval:Day 5, RNA in situ)
- slc37a4a: (Larval:Day 5, RNA in situ)
- slc5a1: (Larval:Day 5, RNA in situ)
- slc6a4a: (Adult, RT-PCR) PMID:38416162
- slc6a4b: (Adult, RT-PCR) PMID:38416162
- smim20: (Adult, RT-PCR) PMID:32208925
- sox21a: (Adult, RT-PCR) PMID:21492149
- sox9b: (Larval:Day 6, RNA in situ) PMID:20921418
- srd5a2a: (Larval:Day 5, RNA in situ)
- st6gal2b: (Larval:Day 5, RNA in situ) PMID:20855889
- stoml3b (stomatin (EPB72)-like 3b): (Hatching:Long-pec, RNA in situ); (Larval:Day 5, RNA in situ); 1 more
- suclg1: (Larval:Day 5, RNA in situ)
- sult1st2: (Larval:Day 5, RNA in situ)
- sult2st1: (Larval:Day 5, RNA in situ); (Pharyngula:High-pec, RNA in situ); 1 more
- tac1: (Adult, RT-PCR) PMID:22430310
- tac3a: (Adult, RT-PCR) PMID:22430310
- tcf7l2 (transcription factor 7 like 2): (Larval:Day 6, RNA in situ) PMID:20921418
- tcnba (transcobalamin beta a): (Larval:Day 5, RNA in situ) PMID:30237171; (Larval:Protruding-mouth, RNA in situ) PMID:30237171
- thrab: (Larval:Day 5, RNA in situ)
- timm10: (Pharyngula:High-pec, RNA in situ); (Hatching:Long-pec, RNA in situ)
- tjap1: (Larval:Day 5, RNA in situ)
- tm4sf4: (Larval:Day 5, RNA in situ)
- tmsb: (Adult, RT-PCR) PMID:30703548
- tmsb1: (Larval:Day 5, RNA in situ)
- tp53: (Larval:Protruding-mouth, RNA in situ) PMID:19631206
- trpm4a: (Larval:Protruding-mouth, RNA in situ) PMID:23908157; (Larval:Day 5, RNA in situ) PMID:23908157
- twf1b: (Larval:Day 5, RNA in situ)
- ucp1: (Larval:Day 5, RNA in situ)
- ugt1ab: (Pharyngula:High-pec, RNA in situ); (Larval:Day 5, RNA in situ); 1 more
- ugt2a2 (UDP glucuronosyltransferase 2 family, polypeptide A2): (Larval:Day 5, RNA in situ); (Hatching:Long-pec, RNA in situ); 1 more
- uqcc2: (Pharyngula:High-pec, RNA in situ); (Hatching:Long-pec, RNA in situ)
- urb1 (URB1 ribosome biogenesis homolog): (Hatching:Long-pec, RNA in situ) PMID:29246861
- utp4: (Larval:Protruding-mouth, RNA in situ) PMID:24147052
- vdrb: (Hatching:Long-pec, RNA in situ); (Pharyngula:High-pec, RNA in situ)
- vmp1: (Hatching:Long-pec, RNA in situ); (Pharyngula:High-pec, RNA in situ)
- zgc:110410: (Larval:Day 5, RNA in situ)
- zgc:56622: (Larval:Day 5, RNA in situ)
- zgc:64106: (Larval:Day 5, RNA in situ); (Pharyngula:High-pec, RNA in situ); 1 more
- zgc:66484: (Larval:Day 5, RNA in situ)
- zgc:77748: (Pharyngula:High-pec, RNA in situ); (Hatching:Long-pec, RNA in situ); 1 more
- zgc:77938: (Hatching:Long-pec, RNA in situ); (Larval:Day 5, RNA in situ); 1 more
- zgc:85777: (Larval:Day 5, RNA in situ)
- zrsr2: (Larval:Day 5, RNA in situ) PMID:36142581

Further genes annotated to more specific terms (3):
- nod1 (nucleotide-binding oligomerization domain containing 1)
- nod2 (nucleotide-binding oligomerization domain containing 2)
- tcn2 (transcobalamin II)
